Organism: Candida tropicalis MYA-3404
Source: Gene Ontology annotations
Aspect: molecular function
Evidence codes: IEA electronic annotation

Genes annotated directly (1):
- CTRG_01656: enables, IEA

GO term: sulfiredoxin activity
Catalysis of the reaction: peroxiredoxin-(S-hydroxy-S-oxocysteine) + ATP + 2 R-SH = peroxiredoxin-(S-hydroxycysteine) + ADP + phosphate + R-S-S-R.
Identifier: GO:0032542
Synonyms: peroxiredoxin-(S-hydroxy-S-oxocysteine) reductase activity; sulphiredoxin activity
Parent terms: is a antioxidant activity; is a oxidoreductase activity, acting on a sulfur group of donors
